Organism: Homo sapiens
Source: Human Phenotype Ontology gene annotations

Genes with this phenotype in their diseases (6):
- CD46 (CD46 molecule): HELLP syndrome (ORPHA:244242, occasional)
- CFH (complement factor H): HELLP syndrome (ORPHA:244242, occasional)
- CFI (complement factor I): HELLP syndrome (ORPHA:244242, occasional)
- FANCF (FA complementation group F): Fanconi anemia complementation group F (OMIM:603467, 1/3)
- HELLPAR (HELLP associated long non-coding RNA): HELLP syndrome (ORPHA:244242, occasional)
- PPP2R5C (protein phosphatase 2 regulatory subunit B'gamma): Houge-Janssens syndrome 4 (OMIM:621185, 1/20)

Phenotype: Placental abruption
Separation of the placenta from the uterus wall before delivery.
Identifier: HP:0011419
Synonyms: Abruptio placentae
Parent terms: is a Abnormal placenta morphology
